Transcription factor: HEY2 (hes related family bHLH transcription factor with YRPW motif 2)
Species: Homo sapiens
Database: ChEA3 tissue library, pancreas
Content: genes co-expressed with the factor in samples of this tissue

Co-expressed genes (299):
CRYM, SLITRK2, ASH2L, CCKBR, PLAAT5, VRTN, DLL1, FAM162B, TMSB15A, NPY1R, TMEFF1, SLC7A3, ST8SIA2, PMEL, KRTAP21-1, LHFPL1, APBA2, TSGA10IP, DGKK, EPSTI1, NPY5R, EMID1, RARB, WDR86, ANGPT2,
MMP26, MDK, CRABP1, OR7E101P, LEF1, KEL, MAF, GPC2, KIF21B, GATA1, LL22NC03-24A12.9, TTC29, TRDC, TBX22, GCA, MYCL, SPANXN2, PGM5P4, EMILIN2, PDE2A, ST6GAL2, RP11-413N13.1, RP11-536P16.4, ISX, XIRP2,
AFF2, LBH, PLCL1, CASS4, TRABD2B, RP11-185J20.2, RP6-43L17.1, SYT6, OLFM3, AIF1L, GATA4, YPEL1, SGCG, TESK2, TMEM114, CELF2, KRTAP6-2, NEUROG3, KRTAP9-9, NREP, PTPN13, TRDJ4, SOX21, AP1S2, AADACL4,
H3-3A, PDE11A, ARHGAP42P2, ZAP70, SOX11, ERC2, FIGNL2, PLEKHO1, TRPC3, KLHL13, GLYATL1, IGLON5, BAALC, UCP1, FYN, SMTNL2, IRF8, RP11-1037D22.1, PURG, RP11-692N5.2, TCF15, HES3, RP11-82O2.2, PRKAB2, AMOT,
AC136896.2, WFIKKN1, PAGE4, RP4-655L22.5, RP11-294C11.7, OR4N4, SOX17, RASL11B, MPEG1, CRISPLD1, FABP4, RP11-294C11.11, CNTNAP4, IGHVIII-20-2, AUTS2, NFAM1, ZKSCAN7P1, STX7, PREX2, TLL1, CSN1S2AP, GPBAR1, AC079325.6, RP11-810K23.10, SOX2,
AKIRIN2, DKK3, UGT3A1, AMHR2, RP11-810K23.9, MUCL1, LIX1, CCL14, NF1P1, SDAD1P4, CSN2, HOXA1, STATH, DKK4, SAMD14, SEPTIN6, CCN3, ATP5PBP5, TATDN2P3, PRR9, ITM2A, OR4N3P, CLDN5, FGF3, PRM1,
RBFOX1, TLR4, AL078584.1, SNN, PRDM1, RP11-546M4.1, HOXC4, NAP1L1, ATP5PDP2, GPR15, RIMS3, MYL4, AC171558.1, TCAP, ENPP3, AGO4, KDM6A, MGAM, FAM184A, OR11J5P, TUBB2B, TNMD, ANKRD26P3, ACKR3, GUCA1A,
GYPC, CD300A, CEACAM21, TRAJ58, RGS2, PLPPR3, KIT, AL050303.12, HNRNPLL, GZMA, CHRNA6, APCDD1, ERG, HRH3, ADAMTS19, ARHGEF15, CTC-447K7.1, PIK3R5, FRAT2, SP8, KRTAP22-2, FRAT1, PGA5, RP11-545E8.1, SNX20,
SBK1, ALPL, LILRA1, NF1P2, COL26A1, TMEM132C, GIMAP1, CYRIA, HCK, ZNF385B, SPOCK1, FZD2, NKG7, NKD1, RASSF2, KLRC4-KLRK1, RBM46, PIK3CD, XXBAC-BCX360G3.2, XXBAC-BPG554J19.2, RPS3A, GIMAP6, PRR27, C19orf38, SLC26A3,
CALHM6, BCL11A, RP11-200A13.3, GIMAP5, PDGFRA, AIF1, PRKCQ, ITGA8, C1orf115, SASH1, LIN28A, TEAD2, ABI3, OR11K1P, SIGLEC17P, UBE2Q2, HEY1, GNAL, CA4, ASNSP6, HSPA12B, LAMP5, ZNF366, RPS10P21, BCL6B,
C21orf91, FAM107A, CTB-95D12.1, CALM3, SMPX, SERPINF1, KLRB1, RP4-718P11.1, TYROBP, RP11-75N20.2, JARID2, ZEB2, TPM3P8, CTC-550B14.10, C11orf98P1, TXNDC16, LEFTY2, STK26, GLIPR2, NHSL2, KHDRBS2, NME8, CTD-2233C11.3, UBE2V1P11, LPIN2,
IPCEF1, PTPN5, RP11-1094M14.8, CACNA2D3, DNAH9, GIMAP8, STARD3, SELENBP1, SEMA6A, DMRT2, DOCK8, PPP1R16B, SASH3, CLECL1, CX3CR1, RIPOR2, CCDC69, FAM131B, DDAH2, NATD1, CRLS1, ADD3, TBX21, SLC45A2
